Organism: Rattus norvegicus
Source: MSigDB C2, Enrichment Map gene sets
Note: members projected from human orthologs

Genes (10):
- Akt1 (AKT serine/threonine kinase 1)
- Grb2 (growth factor receptor bound protein 2)
- Il2rg (interleukin 2 receptor subunit gamma)
- Il4 (interleukin 4)
- Il4r (interleukin 4 receptor)
- Irs1 (insulin receptor substrate 1)
- Jak1 (Janus kinase 1)
- Jak3 (Janus kinase 3)
- Shc1 (SHC adaptor protein 1)
- Stat6 (signal transducer and activator of transcription 6)

Pathway: BIOCARTA_IL4_PATHWAY
